Organism: Mus musculus
Source: Gene Ontology annotations
Aspect: biological process
Evidence codes: IBA biological aspect of ancestor; IDA direct assay; IEA electronic annotation; ISO sequence orthology; ISS sequence or structural similarity

Genes annotated directly (13):
- Ifnar2 (interferon (alpha and beta) receptor 2): involved in, ISS; ISO
- Ifitm2 (interferon induced transmembrane protein 2): involved in, IBA
- Bst2 (bone marrow stromal cell antigen 2): involved in, IDA PMID:21919738
- Ifitm7 (interferon induced transmembrane protein 7): involved in, IBA; ISO
- Xaf1 (XIAP associated factor 1): involved in, ISO
- Ifitm6 (interferon induced transmembrane protein 6): involved in, IBA; ISO
- Ikbke (inhibitor of kappaB kinase epsilon): involved in, IEA; ISO
- Plscr1 (phospholipid scramblase 1): involved in, ISO
- Stat1 (signal transducer and activator of transcription 1): involved in, ISO
- Ifitm1 (interferon induced transmembrane protein 1): involved in, ISS; IBA
- Gpr146 (G protein-coupled receptor 146): acts upstream of or within, IDA PMID:28464285
- Shfl (shiftless antiviral inhibitor of ribosomal frameshifting): involved in, ISS; IEA; ISO
- Ifitm3 (interferon induced transmembrane protein 3): involved in, IBA; ISO

Further genes annotated to more specific terms (61):
9930111J21Rik1, Acod1, Aim2, Calm1, Calm2, Calm3, Camk2a, Capn2, Cdc34, Cdc34b, Ddx41, F830016B08Rik, Gbp2, Gbp2b, Gbp3, Gbp6, Gbp7, Gm11772, Gm12185, Gm4841, Gm5431, Hcn1, Htra2, Ifi203, Ifi204,
Ifi205, Ifi206, Ifi207, Ifi208, Ifi209, Ifi211, Ifi213, Ifi214, Ifit1, Ifit3, Ifnar1, Ifnb1, Igtp, Iigp1, Iigp1c, Irf1, Irgm1, Irgm2, Mavs, Mndal, Ndufa13, Oas1a, Oas1c, Oas1d, Oas1e,
Oas1f, Oas1h, Pnpt1, Sting1, Tgtp1, Tgtp2, Traf3ip3, Trex1, Trim6, Ube2g2, Ube2k

GO term: response to interferon-beta
Any process that results in a change in state or activity of a cell or an organism (in terms of movement, secretion, enzyme production, gene expression, etc.) as a result of an interferon-beta stimulus. Interferon-beta is a type I interferon.
Identifier: GO:0035456
Synonyms: response to fiblaferon; response to fibroblast interferon; response to interferon beta
Parent terms: is a response to cytokine
Child terms with annotated genes: cellular response to interferon-beta (64)
